Organism: Rattus norvegicus
Source: Gene Ontology annotations
Aspect: cellular component
Evidence codes: IBA biological aspect of ancestor; IEA electronic annotation; ISO sequence orthology

Genes annotated directly (2):
- Nphp4 (nephrocystin 4): located in, IEA; ISO
- Spata7 (spermatogenesis associated 7): is active in, IBA; ISO | located in, ISO

Genes annotated directly: located in, ISO (5):
Cep290, Nphp1, Ahi1, Rpgr, Rpgrip1

GO term: photoreceptor distal connecting cilium
The distal region of the photoreceptor connecting cilium is structurally unique to the photoreceptor and is maintained by retina-specific protein, SPATA7, and its interacting partners RPGR and RPGRIP1. It is essential for photoreceptor sensory cilium stability.
Identifier: GO:0120206
Parent terms: is a cellular anatomical structure; part of photoreceptor connecting cilium
